Central Precocious Puberty
Homo sapiens, Enrichr library DisGeNET

Set type: genes associated with a disease
Resource: https://www.disgenet.org

Genes (11):
- CYP19A1 (cytochrome P450 family 19 subfamily A member 1)
- DLK1 (delta like non-canonical Notch ligand 1)
- GABRA1 (gamma-aminobutyric acid type A receptor subunit alpha1)
- GH1 (growth hormone 1)
- GNRH1 (gonadotropin releasing hormone 1)
- KISS1 (KiSS-1 metastasis suppressor)
- KISS1R (KISS1 receptor)
- LEP (leptin)
- LEPR (leptin receptor)
- MKRN3 (makorin ring finger protein 3)
- POU1F1 (POU class 1 homeobox 1)
